mmu-miR-297a
Mus musculus, Enrichr library TargetScan microRNA 2017

Set type: predicted targets of a microRNA
Resource: http://www.targetscan.org/

Genes (1953):
Aak1, Abca1, Abcb11, Abcc4, Dcc, Abcc9, Abcd2, Abhd10, Abhd6, Abi2, Abitram, Abl2, Abra, Acadsb, Acly, Acot11, Acot12, Acot8, Acsl1, Acsl4, Acsl5, Acsm5, Acvr1c, Acvr2b, Adam10,
Adam11, Adam12, Adam19, Adamts19, Adamts3, Adamts5, Adar, Adcy9, Add2, Adgra1, Adgrf2, Adgrg6, Ado, Adra1d, Adrb3, Afap1l1, Aff2, Aff3, Aff4, Agbl4, Agbl5, Agfg2, Agmat, Ago3, Agpat3,
Agpat4, Ajap1, Ak2, Akap11, Akt3, Alcam, Alg10, Alg13, Amer3, Amigo2, Ammecr1, Amotl1, Anapc10, Anapc16, Angpt2, Ank3, Ankmy2, Ankrd12, Ankrd28, Ankrd33b, Ankrd34c, Ankrd44, Ankrd50, Ankrd6, Ano3,
Ano4, Ano5, Anp32a, Antxr2, Anxa4, Ap1ar, Ap1s2, Ap3s2, Aph1b, Api5, Aplnr, Apool, App, Appbp2, Appl1, Aqp3, Aqp4, Arfip1, Arhgap18, Arhgap26, Arhgap28, Arhgap31, Arhgap32, Arhgap35, Arhgap36,
Arhgap42, Arhgef11, Arhgef12, Arhgef17, Arhgef26, Arhgef33, Arhgef38, Arhgef6, Arhgef9, Arid1b, Arih1, Ark2c, Arl13a, Arl13b, ARL17A, Arl2bp, Arl4a, Arl5a, Armc1, Armcx3, Arnt, Arrb1, Arrdc3, Arsj, Asah1,
Asb1, Asb4, Ash1l, Asph, Atg12, Atg2b, Atg4a, Atg5, Atosb, Atp13a3, Atp2a2, Atp2b2, Atp2b3, Atp5pf, Atp6v0d2, Atp6v1c1, Atp7a, Atrn, Atxn1, Auh, AW554918, Axin2, Azin1, B3galnt2, B3galt2,
B3gnt2, B4galt6, Bach1, BAGE2, BAGE3, BAGE4, BAGE5, Baiap2, Barhl1, Baz2b, Bbof1, Bccip, Bcl11a, Bcl11b, Bcl2, Bcl2l11, Bcl9l, Bcor, Bend7, Bfar, Bicd2, Birc6, Bloc1s6, Bltp3a, Bmp3,
Bmp8a, Bmp8b, Bmpr1b, Bmpr2, Bnc2, Bnip3l, Bpgm, Braf, Brap, Brcc3, Brd4, Brms1l, Brwd1, Brwd3, Btbd2, Btbd3, Btf3l4, C11ORF49, C11ORF57, C11ORF63, C11ORF86, C11ORF91, C12ORF29, C14ORF28, C15ORF32,
C15ORF38-AP3S2, C15ORF61, C16ORF45, C16ORF52, C16ORF72, C16ORF82, C16ORF92, C18ORF25, C18ORF63, C1ORF116, C1ORF21, C1qtnf2, C1qtnf7, C20ORF202, C22ORF46, C2ORF42, C5ORF22, C5ORF24, C5ORF63, C5ORF64, C6ORF201, C8ORF34, C8ORF4, C8ORF44, C8ORF44-SGK3,
C8ORF59, C9ORF47, C9orf72, Ca10, Cables1, Cabp7, Cabs1, Cacnb4, Cacul1, Cadm2, Cadps2, Calcr, Camk1, Camk2b, Camta1, Camta2, Canx, Capn7, Card10, Carf, Carhsp1, Cast, Cat, Cav1, Cav2,
Cav3, Cavin1, Cbx7, Ccbe1, Ccdc14, Ccdc141, Ccdc25, Ccdc39, Ccdc50, Ccdc71l, Ccdc77, Ccdc85a, Ccdc85c, Ccdc88c, CCL13, Ccl22, Ccn2, Ccnc, Ccnd2, Ccnt2, Ccpg1, Ccsap, Ccser1, Ccser2, Cct2,
Cd1d1, Cd2ap, Cd34, Cd40lg, Cd44, Cd47, Cd5, Cd55, Cd8a, Cd96, Cd99l2, Cdc14a, Cdc42, Cdc73, Cdcp1, Cdh11, Cdh12, Cdh5, Cdh6, Cdk13, Cdk6, Cdon, Cdr2l, Cds1, Cebpg,
Celf1, Celf2, Cemip, Cend1, Cenpa, Cep135, Cep162, Cep170, Cep44, Cep57, Cep68, Cept1, CES2, CES3, Cfap263, Cfi, Cggbp1, Cgnl1, Chd7, Chd9, Chek1, Chfr, Chic1, Chl1, Chm,
Chml, Chst11, Chsy1, Chuk, Ciao1, Cilk1, Cimip2b, Cipc, Cirsr, Cisd3, Cish, Clcn4, Cldn20, Clec12b, Clec5a, Clic5, Clic6, CLLU1, Clock, Clptm1l, Clpx, Clrn1, Clspn, Cltc, Clybl,
Cmklr1, Cmtm3, Cngb3, Cntd1, Cntn2, Cntn3, Cobl, Col10a1, Col17a1, Col18a1, Col19a1, Col25a1, Col4a3, Col4a5, Commd5, Cops2, Coq7, Cox15, Cpa2, Cpeb4, Cped1, Cpm, Cpne3, Cpped1, Cpsf2,
Cpsf6, Cpxm2, Cradd, Crb1, Creb1, Creb3l1, Creb3l2, Creb5, Crebrf, Crebzf, Crim1, Cripto, Crppa, Crtc3, Csf2rb, Csmd1, Csmd3, Csrnp3, Cstf2t, Ctbs, Ctdp1, Ctdspl2, Cttnbp2, Cul3, Cux2,
Cxcl12, Cxcr6, CXORF57, CXORF66, Cybb, Cyld, Cpn1, Cyp1b1, Cyp20a1, Cyp39a1, Cyria, Cyyr1, D630045J12Rik, Dach1, Dact1, Dcaf10, Dcaf12l2, DCAF16, Dcaf17, DCANP1, Dcbld2, Dck, Dclk1, Dctd, Dcx,
Ddx3y, Ddx6, Dedd2, Dennd1b, Dennd5b, Dgcr2, Dgkg, Dgkq, Dhx9, Diaph1, Diaph3, Dido1, Dimt1, Dio2, Dip2c, Disc1, Dixdc1, Dkk3, Dlg2, Dlg3, Dlgap1, Dlgap2, Dlx6, Dmd, Dna2,
Dnah5, Dnai4, Dnajb12, Dnajb7, Dnajb9, Dnajc12, Dnajc18, Dnajc21, Dnajc24, Dnajc6, Dnal1, Dnm1l, Dnm3, Dnmt3a, Dock4, Dock8, Dok6, Dok7, Dpp4, Dpy19l3, Dpy19l4, Drd2, Dsc2, Dsel, Dsp,
Dtx3l, Dtx4, Dusp16, Dusp22, Dusp7, Dync1li2, Dynlt3, Dzip3, Ebag9, Ebf1, Ect2, Eda, Edar, Edem1, Ednra, Efhc1, Efnb1, Egln3, Ehd2, Ehhadh, Ei24, Eif1ad, Eif2a, Eif2s1, Eif3e,
Eif4b, Eif4e3, Eif4enif1, Eif4g3, Eif5, Eif5a2, Elavl2, Elavl3, Elavl4, Elf1, Elk4, Ell2, Eloa, Elovl2, Elovl4, Elovl5, Elovl7, Emb, Emc9, Emp1, Emp2, Emx2, Enah, Eno2, Enpp4,
Enpp5, Epb41l1, Epb41l4b, Epg5, Epha4, Epha5, Erbb4, Ercc8, Ereg, Erh, Erich6b, Erp44, Esm1, Etf1, Etv4, Etv5, Exo5, Exoc2, Exoc8, EYS, Trf, F8, Fam107a, Fam107b, Fam120c,
Fam135b, Fam13a, Fam13b, Fam149b, Fam169a, Fam169b, Fam174a, Fam177a, Fam241a, Fam3c, Fam43a, Fam53b, Fam89b, Fam98a, Farp1, Fbrs, Fbxl12, Fbxl14, Fbxl20, Fbxo30, Fbxo33, Fbxo45, Fbxo9, Fbxw2, Fbxw7,
Fcrl6, Fcrl1, Fezf1, Fgd4, Fgd6, Fgf11, Fgf2, Fgf5, Fgf7, Fgf9, Fgfr3, Fhip2a, Fhod3, Fibin, Fkbp1b, Fkbp7, Fkrp, Fktn, Flrt2, Fmnl2, Fmnl3, Fmr1, Fnbp4, Fndc3a, Fndc3b,
Fnip1, Foxc1, Foxj3, Foxk1, Foxn2, Foxo3, Foxr2, Fpgt, FPGT-TNNI3K, Fras1, Frem1, Frem2, Fstl1, Fstl4, Fstl5, Fto, Fut4, Fut9, Fxyd3, Fyb1, Fyttd1, Fzd1, Fzd10, Fzd3, Fzd5,
G2e3, Gabpb1, Gabra1, Gabrb2, Gabrb3, Gabre, Gabrg1, Gabrp, Gadl1, Galc, Galnt12, Galnt13, Galnt2, Gatc, Gbp2, Gcc1, Gclc, Gcnt1, Gdap1, Gdap2, Gdf10, Gdi2, Gdnf, Gfra1, Gigyf2,
Gimap6, Gja3, Gk, Gk5, Glcci1, Glce, Gldn, Gli3, Gls, Gltp, Gmnc, Gnai3, Gnaq, Gnb4, Gng2, Gng5, Gnptab, Golga7, Golim4, Golm2, Golph3l, Golt1b, Gorab, Got1, Gp5,
Gpatch4, Gpatch8, Gpr173, Gpr3, Gpr55, Gprin3, Gpx5, Gpx8, Grap2, Greb1, Gria2, Gria3, Gria4, Grin2a, Grip2, Grm1, Grm5, Gse1, Ngb, Gucy1a1, Gucy2c, Gsr, H1f7, H3f3a, H6pd,
Hbs1l, Hdgf, Hdx, Heca, Hecw1, Hecw2, Helz, Heph, Herc3, Herc4, Hhla1, Higd1a, Hint3, Hipk1, Hivep1, HLA-DOA, Hltf, Hmga2, Hnrnpdl, Hnrnph1, Homer1, Hook1, Hoxa11, Hoxa9, Hoxc10,
Hoxc9, Hoxd8, HRASLS2, Hrnr, Hs2st1, Hsbp1, Hsdl2, Hspa13, Hspb1, Htr1f, Htr2c, Htt, Ibtk, Ice1, Icmt, Ide, Idh3a, Idi1, Iffo2, Ift54, Igdcc4, Igf2bp1, Iglon5, Igsf11, Igsf6,
Ikzf2, Il13ra1, Il17f, Il17rd, Il18r1, Il1rap, Il6st, Ildr2, Ina, Ing1, Inhbe, Ino80d, Insm1, Insr, Insyn2a, Ints6, Ipo9, Iqch, Iqgap1, Iqsec1, Irag1, Ireb2, Irf2bp2, Irs1, Isoc1,
Itga1, Itga7, Itga9, Itih6, Itm2b, Itpr2, Jade1, Jak2, Jkamp, Kalrn, Kansl1l, Kat14, Kat6b, Katnb1, Kbtbd4, Kcna1, Kcnab1, Kcnab2, Kcne4, Kcnh1, Kcnh8, Kcnj11, Kcnj14, Kcnj3, Kcnk10,
Kcnk2, Kcnn3, Kcns1, Kcnt2, Kctd1, Kctd16, Kctd18, Kdf1, Kdm1b, Kdm5a, Kdsr, Khdrbs1, KIAA0040, KIAA0355, KIAA0368, KIAA0408, KIAA0825, KIAA1211, KIAA1324, KIAA1324L, Kidins220, Kif1b, Kif24, Kif3a, Kif3b,
Kif5a, Sco1, Kitl, Klf1, Klf10, Klf6, Klhdc8a, Klhl1, Klhl24, Klhl28, Klhl29, Klhl3, Klhl32, Klhl5, Klhl7, Kmt2a, Kmt5a, Kpna4, Kras, Kremen1, Krt222, Krt80, Krt82, Ksr2, L2hgdh,
Lama1, Lamp2, Larp1b, Larp4, Larp4b, Lat, Lcor, Lcorl, Ldb3, Ldlrad3, Ldlrad4, Lemd3, Lepr, Lgals8, Lgi2, Lgi3, Lhx1, Lifr, Litaf, Lmod3, Lmtk2, Lnx2, Loxl4, Lpin1, Lrat,
Lratd1, Lrch1, Lrp1b, Lrp6, Lrrc19, Lrrc31, Lrrc42, Lrrc55, Lrrc59, Lrrc8b, Lrrk2, Lsamp, Lsmem2, Ltbp2, Ltv1, Luc7l3, Luzp2, Lyrm7, Lztfl1, Lzts1, Mab21l3, Macc1, Maf, Mafb, Mak16,
Mamdc2, Maml3, Mamstr, Man1a2, Map1b, Map1lc3b, Map3k6, Map4k3, Map4k4, Map4k5, Map7, Map7d2, Map9, Mapda, Mapk10, Mapk1ip1l, Mapk4, Mapk6, Mapre1, Mapt, Marchf4, Mars2, Masp1, Matn3, Mau2,
Mbd4, Mbnl1, Mbnl2, Mbnl3, Mboat7, Mbtps2, Mcc, Mcf2l, Mcm9, Mctp1, Mctp2, Mdfic, Mdga2, Mecp2, Med12l, Med13, Med21, Med31, Med4, Mef2c, Mefv, Megf10, Megf11, Megf8, Megf9,
Meis2, Mettl15, Mex3a, Mfap3l, Mfap4, Mfsd1, MFSD4B, Mfsd8, Mga, Mgat3, Mgat4a, Mia3, Mib1, Mical3, Micos10, Micu3, Mid1, Mid2, Mier1, Mims1, Minar1, Mipol1, Mitf, Mkln1, Mknk1,
Mllt3, Mmp20, Mnt, Mob1b, Mobp, Mgat2, Mon2, Mpo, Mpp7, Mpzl1, Mras, Mrgprx2, Mro, Mroh9, Mrpl35, Mrps21, Ms4a2, Msmo1, Msn, Msrb3, Mstn, Mta2, Mtarc1, Mtcl1, Mtcl3,
Mtfr1, Mthfd1l, Mtmr10, Mtmr7, Mtmr9, Mtpn, Mtr, Mtrex, Mturn, Mxi1, Myb, Mycbp, Myl9, Mylip, Mylk4, Mynn, Myo1b, Myo1c, Myo3b, Myo5a, Myo9a, Myocd, Mypop, Mzt1, N4bp2,
Naa11, Naa15, Naa25, Naa30, Naa40, Naaladl2, Nacc1, Nalf1, Nampt, Nanp, Nav3, Ncam1, Ncam2, Ncan, Nck2, Ncoa7, Ndc1, Ndfip2, Ndp, Ndst3, Nebl, Necab1, Neil3, Nek11, Nek6,
Neto1, Neto2, Neurod1, Neurod2, Nexmif, Nfatc1, Nfatc2ip, Nfe2l1, Nfia, Nhej1, Nhlh2, Niban1, Nin, Nipal1, Nipal3, Nkain2, Nkiras2, Nkx2-9, Nlgn3, Nln, Noazfp, Nod2, Nol3, Npas3, Cnp,
Nprl3, Nptx1, Nr1d2, Nr1i2, Nr2c2, Nr2e1, Nr2f6, Nr3c2, Nr4a3, Nrg4, Nrip1, Nrip3, Nrn1, Nrxn1, Nsd1, Nsd2, Nsrp1, Nsun4, Nt5e, Ntn1, Ntng2, Ntrk2, Ntrk3, Ntsr1, Nub1,
Nudcd1, Nudcd3, Nudt19, Nufip2, Nup160, Nup58, Nus1, Nyap2, Ocln, Odad2, Odf2, Olfm3, Onecut2, Opcml, Opn1mw, OR11A1, Orc2, Orc4, Ormdl1, Ormdl2, Osbp, Osr1, Ost4, Otogl, Otor,
Otub1, Otud7b, Otulin, Otx1, Oxgr1, P2rx1, P2ry12, Pacrg, Pacs1, Pacsin2, Pak2, Pakap, Palld, Pals1, Pan3, Pank4, Papola, Papolb, Papolg, Papss2, Paqr7, Pard3b, Pard6b, Parp11, Parp12,
Parp14, Parp8, Parva, Patl1, Patz1, Pax3, Pax8, Pbrm1, Pbx1, Pbx3, Pcdh10, Pcdh11x, PCDH11Y, Pcdh15, Pcdh17, Pcdh18, Pcdhb16, Pcdhb4, Pcdhb9, Pcdhga1, Pcdhga10, Pcdhga11, Pcdhga12, Pcdhga2, Pcdhga3,
Pcdhga4, Pcdhga5, Pcdhga6, Pcdhga7, Pcdhga8, Pcdhga9, Pcdhgb1, Pcdhgb2, PCDHGB3, Pcdhgb4, Pcdhgb5, Pcdhgb6, Pcdhgb7, Pcdhgc3, Pcdhgc4, Pcdhgc5, Pcgf3, Pclaf, Pcnp, Pcolce2, Pcsk2, Pcyox1, Pdcd2, Pdcl, Pde10a,
Pde4a, Pde4d, Pde4dip, Pde5a, Pde7b, Pdgfd, Pdha1, Pdik1l, Pdk3, Pdp1, Pdpk1, Pdpn, Pdzd2, Pdzd4, Pdzk1, Pdzrn3, Peg3, Per3, Pes1, Pex26, Pfdn4, Pfkfb2, Pgap1, Pgk1, Pgm2,
Pgm2l1, Phactr1, Phactr2, Phf14, Phf20l1, Phf21a, Phf24, Phkg2, Phldb2, Pi15, Pi4kb, Picalm, Pigg, Pigh, Pigk, Pigs, PIH1D3, Pik3ap1, Pik3c2a, Pik3ca, Pik3r1, Pip4k2c, Pirt, Pitpnb, Pitx2,
Pja1, Pklr, Pkn2, Pknox2, Pla2r1, Plaat3, Plag1, Plcb1, Plcb4, Plcl1, Plcxd3, Pld1, Plekha6, Plekhg7-ps1, Plekhm2, Plekhm3, Plpp3, Plrg1, Pls1, Pls3, Ccn3, Pmepa1, Pmp2, Pnma8b, Pof1b,
Pofut1, Pogk, Polh, Poli, Polm, Polr3a, Polr3d, Polr3g, Popdc1, Pou2af1, Pou2f1, Pou3f4, Pou4f1, Pou4f2, Ppargc1b, Ppat, Pphln1, Ppm1a, Ppm1l, Ppp2r5c, Ppp4r2, Ppp4r3b, Ppt1, Prdm10, Prdm15,
Prdm2, Prdm9, Prima1, Primpol, Prkaa2, Prkacb, Prkci, Prkcq, Rax, Prlr, Prom2, Proser2, Prpf38a, Prpf40a, Prps2, Prr11, Prrc1, Prrt1, Prrx1, Prss56, Psapl1, Psd, Psd2, Psd3, Psd4,
Psip1, Psma1, Psma5, Psma8, Psmb2, Psmd5, Psmd7, Psme3, Psme3ip1, Psme4, Ptar1, Ptbp3, Ptchd1, Pten, Ptger2, Ptger3, Ptger4, Ptgfr, Ptprd, Ptprg, Ptprk, Ptprr, Ptprt, Pura, Pus10,
Pyroxd1, Qki, Qrich1, R3hdm2, Rab10, Rab11fip2, Rab11fip4, Rab33a, Rab37, Rab3gap2, Rab6b, Rab7, Rab8b, Rab9b, Rabep2, Rabgef1, Rad21, Rad23b, Rad51b, Rag1, Ralgapb, Ralgps1, Ralgps2, Ranbp17, Ranbp2,
Rap1a, Rasal2, Rasgrp3, Rbak, Rbbp8, Rbbp9, Rbm12, Rbm14, Rbm18, RBM23, Rbm41, Rbm47, Rbm48, Rbm7, Rbms1, Rbmxl1, Rbpjl, Rbpms2, Rcor1, Rdx, Reps2, Ret, Rftn2, Rfx6, Rgl1,
Rgr, Rgs21, Rgs3, Rgs5, Rhobtb1, Rhobtb3, Rhoq, Ric3, Ric8b, Rimklb, Rims2, Rims3, Riox2, Rmnd5a, RNASE2, Rnf11, Rnf111, Rnf138, Rnf14, Rnf169, Rnf170, Rnf180, Rnf220, Rnf38, Rnf43,
Rnf6, Rnmt, Robo1, Robo2, Rock2, Rora, Rorb, Rpap2, Rpgr, Rps4x, Rps6ka6, Rs1, Rspo1, Rspo3, Rtcb, Rubcnl, Rufy2, Runx1, Runx3, S1pr3, S1pr5, Sacs, Samd12, Samd5, Samd9l,
Sarnp, Sbno1, Sc5d, Scai, Cd36, Scarb2, Scml4, Scn8a, Scyl3, Sdhaf2, Sdk2, Sdr42e1, Sec14l5, Sec63, Sel1l, Sele, Selenof, Selenok, Selenot, Sema3a, Sema3c, Sema3d, Sema5b, Sema6a, Senp1,
Senp2, Sepsecs, Septin10, Septin8, Serinc5, Serp1, Serpinb8, Sertm1, Setbp1, Setd6, Sf3a3, Sfmbt2, Sgcd, Sgk3, Sgms1, Sgpp1, Sh2b3, Sh3bgrl2, Sh3d19, Sh3pxd2a, Sh3rf1, Sh3rf3, Sh3tc2, Shank2, Shank3,
Sharpin, Shb, Shc3, Shisa3, Shisa6, Shisa9, Shisal1, Shoc2, Shroom3, Siah2, Sigmar1, Sike1, Sim1, Sipa1l2, Sirt3, Six4, Ski, Slamf7, Slc10a7, Slc12a1, Slc12a2, Slc1a2, Slc20a2, Slc22a17, Slc22a5,
Slc23a1, Slc24a2, Slc25a17, Slc25a21, Slc25a40, Slc25a43, Slc26a4, Slc26a6, Slc26a7, Slc2a12, Slc2a13, Slc30a6, Slc30a7, Slc31a1, Slc31a2, Slc35b4, Slc35d3, Slc35f1, Slc35f3, Slc37a3, Slc38a2, Slc39a10, Slc39a8, Slc44a1, Slc4a10,
Slc4a4, Slc5a12, Slc5a3, Slc5a8, Slc66a3, Slc6a6, Slc6a7, Slc7a14, Slc7a6, Slco2a1, Slco2b1, Slco3a1, Slitrk3, Slitrk6, Slmap, Slu7, Smad3, Smad5, Smad9, Smarcc2, Smc6, Smco3, Smg1, Smoc2, Smyd4,
Snap25, Snap91, Snca, Snrnp27, Snx11, Snx13, Snx21, Snx29, Socs4, Sorcs1, Sorcs3, Sos1, Sox12, Sox6, Sp4, Spag9, Spast, Spata2, Spdya, Spen, Spidr, Spock1, Spock2, Spopl, Spout1,
Sppl3, Spry3, Spry4, Sptbn1, Sptlc1, Srbd1, Srd5a1, Srd5a2, Srd5a3, Srek1, Srek1ip1, Srgap3, Srl, Srrm4, Srsf10, Srsf2, Ss18l1, Ssh1, Ssh2, Ssr3, Sstr1, SSX2, SSX2B, St18, St7l,
St8sia1, St8sia3, Stac2, Stag2, Stam, Stap1, Stat6, Stau2, Steap2, Stimate, Stk26, Stk39, Stn1, Stum, Stx11, Stx3, Stxbp5l, Styx, Suclg2, Sufu, Sulf2, Supt3, Susd2, Sv2a, Sv2b,
Swap70, Syn2, Sync, Syngap1, Synpo, Synpo2, Synrg, Syt2, Syt7, Tab2, Tab3, Taok1, Tasor2, Tax1bp1, Tbc1d1, Tbc1d12, Tbc1d23, Tbc1d8, Tbrg1, Tbx15, Tbx5, Tcea1, Tceanc, Tcerg1, Tcf21,
Tcf4, Tcf7l2, Tead1, Teddm1a, Tenm1, Tenm2, Tenm4, Tent5d, Tesmin, Tex2, Tex261, Tfap2b, Tfdp2, Tfec, Tff1, Tg, Tgfa, Tgfbi, Thada, Thap1, THAP9, Thbs2, Thrb, Tia1, Tial1,
Tigd5, Tjp1, Tktl1, Tlcd3a, Tldc2, Tlk2, Tlr7, Tm2d2, Tm9sf3, Tmcc1, Tmcc3, Tmed3, Tmed5, Tmem106b, Tmem106c, Tmem121b, Tmem132b, Tmem132d, Tmem167, Tmem171, Tmem196, Tmem200b, Tmem215, Tmem218, Tmem235,
Tmem266, Tmem47, Tmem53, Tmem64, Tmem67, Tmem71, Tmem87b, Tmem97, Tmprss11a, Tmprss11b, Tmprss11d, Tmprss13, Tmprss2, Tnfaip8l2, Tnfrsf9, Tnfsf15, Tnk1, Tnni3k, Tnpo1, Tnrc6b, Top2b, Tor1aip1, Tox3, Tpcn1, TPD52L3,
Tpm3, Tppp, Tpt1, Tram1, Tram2, Trappc13, Trdmt1, Trerf1, Trhde, Trib2, Tril, Trim25, Trim41, Trim44, Trim58, Trim66, Trim67, Trim9, Triobp, Triqk, Trmt11, Trmt9b, Trp53rkb, Trpa1, Trpm8,
Trps1, Tsc22d3, Tshz2, Tspan14, Tspan2, Tspan3, Tspoap1, Tspyl5, TTC30A, Ttc33, Ttc39c, Ttc4, Ttc9, Tti1, Ttll7, Ttpal, Ttr, Tub, Tuba8, Tulp4, Txlnb, Ubap2l, Ubash3b, Ube2k, Ube3c,
Ubn2, Ubox5, Ubqln4, Ubr3, Ubtd2, Ubxn2b, Uchl5, Uck2, Ufm1, Unc13c, Unc5d, Unc80, Upf2, Usp13, Usp25, Usp29, Usp31, Usp37, Usp46, Usp49, Usp51, Usp9x, UTP14C, Utp25, Utrn,
Uvrag, Vamp3, Vamp7, Vapb, Vash2, Vat1l, Vbp1, Vcl, Vdr, Vegfa, Vezf1, Vgll3, Vgll4, Vldlr, Vps13a, Vps13c, Vps26b, Vps33b, Vps36, Vps37a, Vps4b, Vti1a, Vwa1, Vwa3a, Vwa5b2,
Wasf2, Wasl, Wbp1, Wbp2nl, Wdfy1, Wdr33, Wdr36, Wdr37, Wdr82, Whrn, Wif1, Wipf2, Wipf3, Wnk3, Wnt16, Wnt3a, Wnt4, Wsb1, Wwc2, Wwp2, Wwtr1, Xk, Xpr1, Xrn1, Xrra1,
Yaf2, Yipf5, Yipf6, Yod1, Ypel2, Ypel3, Ypel5, Ythdf2, Zbed4, Zbtb1, Zbtb21, Zbtb24, Zbtb38, Zbtb41, Zbtb43, Zbtb7a, Zc3h12b, Zc3h12c, Zc3h12d, Zdbf2, Zdhhc15, Zdhhc21, Zdhhc22, Zeb2, Zfand1,
Zfp106, Zfp14, Zfp217, Zfp24, Zfp280d, Zfp30, Zfp354c, Zfp36l1, Zfp46, Zfp507, Zfp518b, Zfp521, Zfp536, Zfp592, Zfp609, Zfp618, Zfp62, Zfp652, Zfp654, Zfp664, Zfp667, Zfp672, Zfp697, Zfp704, Zfp706,
Zfp711, Zfp90, Zfx, ZFY, Zfyve1, Zfyve16, Zfyve26, Zfyve28, Zik1, Zkscan1, Zmat3, Zmym5, ZNF25, ZNF275, ZNF286A, ZNF286B, ZNF483, ZNF566, ZNF585A, ZNF585B, ZNF75A, ZNF831, Znrf1, Sp2, Zscan18,
Zswim6, Zwilch, Zxdb
